Transcription factor: ZNF10 (zinc finger protein 10)
Species: Homo sapiens
Database: ChEA3 tissue library, skin
Content: genes co-expressed with the factor in samples of this tissue

Co-expressed genes (300):
RP1-292L20.2, SAXO1, CTB-158E9.2, RP4-562J12.1, MTND4P15, RPL12P48, FGF7, CYP3A7, XXBAC-B444P24.10, GCNA, RP11-439M15.1, RP11-120I21.3, RP11-272L13.4, RPL31P2, CTD-2301A4.1, REV3L, CTD-2540L5.9, CTC-559E9.9, RP11-12D5.3, RP11-482L11.1, PTGFR, RPGR, RP1-263J7.2, PDE5A, HNRNPA1P21,
ZNF682, FBXL9P, CTB-47B8.1, AC072052.7, RP11-63P12.2, RP11-477E3.2, GPRASP3, RBM26, RPS27AP1, C22orf15, RPL7P39, RUNX1T1, CTD-2014N11.2, CTD-2102P23.1, AKTIP, DCUN1D4, TSGA10, RP11-480G7.2, ZNF250, BTBD10P1, RPS3AP47, ABCA1, RP11-1378G18.1, BORCS5, ZNF253,
RPL21P6, ATRX, HMGN2P20, ZNF721, DEFA7P, CYCSP12, AF277315.13, GYPB, RP11-101E19.8, CDX1, RP11-73B8.1, BKGD, HSP90AB3P, RPL21P11, PPA2, ZHX2, PTEN, ZNF14, ZFP14, RP11-195C7.3, SH3BGRL, AC105402.2, MTND4P11, LRRC56, WSB1,
TRIM6, ZNF112, SWT1, IFNW1, FMO5, RP11-69H7.4, B3GALNT1, MTCO1P51, ELOCP32, DTWD2, RP4-734P14.4, PPIAL4F, CTD-2542C24.2, MAK, ARL6IP5, KRABD4, RSPH1, ZNF107, GLYATL1P1, NT5C3AP1, CXADRP3, RPL3P7, BCLAF3, SANBR, RP11-573G6.2,
AC100821.1, DNAJC8P1, RP11-146N23.1, RPL7P50, RP11-147I11.1, NFIA, DRC5, SNRPCP16, AK9, ZNF555, TXNL1, C17orf75, RGS22, HNRNPA1P28, RPS4XP18, RP11-592N21.1, RFX3, ANAPC1P1, TPT1P12, FAM171B, AC090505.5, DPY19L4, HNRNPA1P2, MAGEB10, TBL1XR1,
C16orf89, KYAT3, ARID2, LL0XNC01-116E7.1, TAF9P1, TAF9P2, NEMF, ANKMY2, RP11-354B3.1, NCOR1P3, RP1-144F13.4, TTLL7, THAP12P7, CEP57, PPP1R36, RP11-490K7.1, RPL7P54, NCKAP5, SAP18P2, RP4-717I23.2, HMGN3, TAF9P3, SLC6A16, HSPE1P19, CTC-308K20.3,
RPL7P56, RPS27P25, PRPF39, OMD, IFT80, HNRNPH1, RP4-744I24.4, RPL6P12, TLK1, DOC2A, LUM, DNAJC27, TTC21B, REV1, RPL7P43, ANKDD1B, LDB2, COX7A2P2, RP11-297K7.1, RPL7P8, CFAP91, AC108925.1, RP11-713C19.2, LIPT2, ZNF254,
RP11-748H22.2, RBMS3, RP11-468E2.2, DAQB-331I12.15, RP11-415K20.1, RP11-360O19.5, RPL36AP15, DNAJC19, PPP1CB, RAB9A, FPGT-TNNI3K, CP, GS1-124K5.12, DNAAF1, CYP2B7P, CSNK1A1, SFR1, ECT2L, TRPC1, ZNF780B, RP11-472I20.5, DMTF1, ATF7IP2, FTLP1, PIGUP1,
CISD2, LZTFL1, MRPL9P1, CD58, WASF3, HERPUD2, RPL10P3, UFM1, AK6, CCDC60, GAPDHP75, PEX1, RPS3AP41, SPEF2, DNAH9, CFAP206, EEF1AKMT3, RBBP5, CFAP221, METAP1D, TMEM128, RWDD3, AC006386.1, AC012005.1, EGFEM1P,
AC019084.7, RASA2, RP11-170M17.2, SETBP1, POLI, GLYATL1P2, MLLT3, CH17-53B9.2, LVRN, RPSAP69, RP11-460G11.2, RPL18P13, PTBP2, DPYSL2, RPL5P17, TMEM220, ZKSCAN7, INSR, ACTRT3, AC064850.4, RP11-1281K21.3, RPL7P32, DAMA-236L13.20, AMY1B, RPL5P23,
RP11-244N20.7, ARRDC3, SNTN, GTF2IP1, ARID5B, RPS5P3, RP11-886H22.1, KCNN3, TSHZ1, RPS5P7, ARX, SAXO2, RP11-89B16.2, TUBB4BP2, MORF4L1, NPIPB9, KB-1562D12.3, C1orf56, ZNF385C, IFT56, AC092642.1, RP11-467I20.3, FAM151B, SH2D6, TMEM52B,
RPS15AP32, TBCCD1, PDCL, SMPDL3A, EEF1A1P14, DSCAML1, TPT1P3, TTC16, C1orf52, ZMAT1, PBX1, CARF, HVCN1, SPDYA, EFHB, ENO4, TUBBP10, KIAA0825, SPAG17, GAPDHP74, MAN1C1, DIPK2A, CIART, SCN3B, LINC02210
